Relations of Homo sapiens SPRN in curated interaction databases, through Pathway Commons

SPRN interacts with HNRNPH1 (BioGRID) [PMID 26760575]; STRN4 (IntAct) [PMID 16169070].